# LARGAZOLE

Organism: Homo sapiens
Source: Probes & Drugs

Targets (10):
- HDAC2 (histone deacetylase 2): biochemical pActivity 6.05; cellular pActivity 5.82
- HDAC6 (histone deacetylase 6): biochemical pActivity 5.79
- HDAC4 (histone deacetylase 4): biochemical pActivity 5.52
- HDAC9 (histone deacetylase 9): biochemical pActivity 5.08
- NCOR2 (nuclear receptor corepressor 2): cellular pActivity 5.7
- HDAC3 (histone deacetylase 3): biochemical pActivity 6.22
- UBA1 (ubiquitin like modifier activating enzyme 1): biochemical pActivity 4.54
- HDAC1 (histone deacetylase 1): biochemical pActivity 7.21; cellular pActivity 6.64
- HDAC10 (histone deacetylase 10): biochemical pActivity 5.66
- HDAC8 (histone deacetylase 8): biochemical pActivity 5.97; cellular pActivity 6.92
